Organism: Arabidopsis thaliana
Source: AGRIS AtRegNet (part 2 of 4)

DAP-seq targets, PMID 27203113, continued:
AT2G21340, AT2G21350, AT2G21430, AT2G21530, AT2G21550, AT2G21570, AT2G21580, AT2G21630, AT2G21640, AT2G21680, AT2G21690, AT2G21720, AT2G21905, AT2G21980, AT2G21990, AT2G22030, AT2G22070, AT2G22088, AT2G22220, AT2G22335, AT2G22380, AT2G22420, AT2G22425, AT2G22426, AT2G22510,
AT2G22530, AT2G22610, AT2G22620, AT2G22660, AT2G22750, AT2G22760, AT2G22790, AT2G22795, AT2G22805, AT2G22807, AT2G22880, AT2G22930, AT2G22942, AT2G23060, AT2G23070, AT2G23160, AT2G23230, AT2G23300, AT2G23360, AT2G23400, AT2G23440, AT2G23450, AT2G23520, AT2G23540, AT2G23690,
AT2G23700, AT2G23755, AT2G23780, AT2G23808, AT2G23820, AT2G23840, AT2G23870, AT2G23900, AT2G23960, AT2G23985, AT2G24020, AT2G24040, AT2G24060, AT2G24130, AT2G24140, AT2G24160, AT2G24205, AT2G24240, AT2G24250, AT2G24255, AT2G24280, AT2G24340, AT2G24420, AT2G24513, AT2G24530,
AT2G24545, AT2G24580, AT2G24592, AT2G24625, AT2G24645, AT2G24650, AT2G24683, AT2G24700, AT2G24735, AT2G24748, AT2G24760, AT2G24761, AT2G24791, AT2G24830, AT2G24834, AT2G25100, AT2G25130, AT2G25150, AT2G25169, AT2G25185, AT2G25210, AT2G25280, AT2G25300, AT2G25312, AT2G25370,
AT2G25420, AT2G25500, AT2G25510, AT2G25530, AT2G25610, AT2G25625, AT2G25650, AT2G25670, AT2G25687, AT2G25720, AT2G25737, AT2G25800, AT2G25970, AT2G25980, AT2G26090, AT2G26100, AT2G26130, AT2G26135, AT2G26160, AT2G26240, AT2G26340, AT2G26470, AT2G26520, AT2G26600, AT2G26620,
AT2G26690, AT2G26692, AT2G26695, AT2G26720, AT2G26780, AT2G26790, AT2G26800, AT2G26860, AT2G26920, AT2G27060, AT2G27080, AT2G27130, AT2G27160, AT2G27180, AT2G27200, AT2G27228, AT2G27240, AT2G27270, AT2G27310, AT2G27315, AT2G27320, AT2G27385, AT2G27430, AT2G27610, AT2G27630,
AT2G27720, AT2G27770, AT2G27775, AT2G27830, AT2G27870, AT2G27900, AT2G27950, AT2G27980, AT2G28060, AT2G28080, AT2G28085, AT2G28105, AT2G28130, AT2G28200, AT2G28280, AT2G28310, AT2G28330, AT2G28390, AT2G28426, AT2G28450, AT2G28490, AT2G28507, AT2G28540, AT2G28600, AT2G28660,
AT2G28680, AT2G28690, AT2G28720, AT2G28780, AT2G28790, AT2G28810, AT2G28870, AT2G28920, AT2G28940, AT2G28960, AT2G28980, AT2G29000, AT2G29020, AT2G29030, AT2G29040, AT2G29060, AT2G29150, AT2G29180, AT2G29210, AT2G29260, AT2G29290, AT2G29340, AT2G29360, AT2G29590, AT2G29600,
AT2G29620, AT2G29670, AT2G29679, AT2G29710, AT2G29780, AT2G29800, AT2G29810, AT2G30032, AT2G30050, AT2G30090, AT2G30115, AT2G30120, AT2G30150, AT2G30160, AT2G30350, AT2G30480, AT2G30530, AT2G30600, AT2G30620, AT2G30630, AT2G30650, AT2G30660, AT2G30670, AT2G30680, AT2G30710,
AT2G30720, AT2G30730, AT2G30740, AT2G30830, AT2G30925, AT2G30985, AT2G31010, AT2G31080, AT2G31110, AT2G31141, AT2G31210, AT2G31218, AT2G31220, AT2G31240, AT2G31271, AT2G31290, AT2G31390, AT2G31432, AT2G31440, AT2G31590, AT2G31710, AT2G31730, AT2G31790, AT2G31981, AT2G31985,
AT2G32000, AT2G32020, AT2G32050, AT2G32110, AT2G32150, AT2G32179, AT2G32210, AT2G32240, AT2G32275, AT2G32280, AT2G32291, AT2G32295, AT2G32380, AT2G32415, AT2G32430, AT2G32450, AT2G32487, AT2G32520, AT2G32710, AT2G32750, AT2G32850, AT2G32870, AT2G33006, AT2G33010, AT2G33090,
AT2G33175, AT2G33320, AT2G33360, AT2G33370, AT2G33420, AT2G33509, AT2G33620, AT2G33680, AT2G33705, AT2G33710, AT2G33720, AT2G33780, AT2G33847, AT2G33850, AT2G33890, AT2G33950, AT2G33970, AT2G34000, AT2G34020, AT2G34170, AT2G34185, AT2G34190, AT2G34310, AT2G34357, AT2G34360,
AT2G34480, AT2G34580, AT2G34590, AT2G34670, AT2G34700, AT2G34730, AT2G34760, AT2G34800, AT2G34890, AT2G34910, AT2G34930, AT2G35070, AT2G35170, AT2G35180, AT2G35200, AT2G35215, AT2G35345, AT2G35360, AT2G35380, AT2G35420, AT2G35430, AT2G35580, AT2G35585, AT2G35590, AT2G35605,
AT2G35612, AT2G35615, AT2G35680, AT2G35790, AT2G35850, AT2G35945, AT2G36053, AT2G36090, AT2G36160, AT2G36210, AT2G36240, AT2G36280, AT2G36325, AT2G36330, AT2G36350, AT2G36355, AT2G36370, AT2G36402, AT2G36410, AT2G36430, AT2G36500, AT2G36550, AT2G36560, AT2G36630, AT2G36650,
AT2G36680, AT2G36695, AT2G36724, AT2G36770, AT2G36810, AT2G36835, AT2G36860, AT2G36895, AT2G36916, AT2G36950, AT2G36980, AT2G37030, AT2G37050, AT2G37150, AT2G37160, AT2G37200, AT2G37240, AT2G37290, AT2G37370, AT2G37435, AT2G37478, AT2G37480, AT2G37500, AT2G37510, AT2G37610,
AT2G37650, AT2G37690, AT2G37700, AT2G37730, AT2G37840, AT2G37900, AT2G37960, AT2G37975, AT2G38090, AT2G38100, AT2G38152, AT2G38250, AT2G38255, AT2G38260, AT2G38300, AT2G38304, AT2G38380, AT2G38450, AT2G38520, AT2G38590, AT2G38630, AT2G38680, AT2G38730, AT2G38823, AT2G38870,
AT2G38920, AT2G38950, AT2G38970, AT2G39000, AT2G39020, AT2G39110, AT2G39130, AT2G39170, AT2G39390, AT2G39410, AT2G39430, AT2G39440, AT2G39490, AT2G39520, AT2G39560, AT2G39630, AT2G39640, AT2G39650, AT2G39710, AT2G39750, AT2G39805, AT2G39960, AT2G39980, AT2G40008, AT2G40070,
AT2G40116, AT2G40120, AT2G40230, AT2G40240, AT2G40260, AT2G40280, AT2G40290, AT2G40435, AT2G40460, AT2G40510, AT2G40520, AT2G40600, AT2G40630, AT2G40680, AT2G40765, AT2G40820, AT2G40910, AT2G40925, AT2G40980, AT2G40990, AT2G40995, AT2G41040, AT2G41150, AT2G41170, AT2G41200,
AT2G41225, AT2G41233, AT2G41360, AT2G41380, AT2G41415, AT2G41450, AT2G41470, AT2G41473, AT2G41475, AT2G41590, AT2G41600, AT2G41640, AT2G41710, AT2G41730, AT2G41750, AT2G41810, AT2G41820, AT2G41835, AT2G41890, AT2G42030, AT2G42060, AT2G42100, AT2G42150, AT2G42170, AT2G42240,
AT2G42300, AT2G42310, AT2G42520, AT2G42660, AT2G42760, AT2G42835, AT2G42900, AT2G43260, AT2G43261, AT2G43340, AT2G43440, AT2G43445, AT2G43470, AT2G43540, AT2G43600, AT2G43670, AT2G43700, AT2G43760, AT2G43780, AT2G43871, AT2G43945, AT2G44070, AT2G44120, AT2G44130, AT2G44250,
AT2G44260, AT2G44280, AT2G44304, AT2G44430, AT2G44510, AT2G44530, AT2G44600, AT2G44660, AT2G44760, AT2G44770, AT2G44780, AT2G44798, AT2G44820, AT2G44940, AT2G44995, AT2G45040, AT2G45300, AT2G45340, AT2G45540, AT2G45590, AT2G45710, AT2G45750, AT2G45810, AT2G45840, AT2G45870,
AT2G45910, AT2G45940, AT2G46000, AT2G46060, AT2G46160, AT2G46192, AT2G46230, AT2G46250, AT2G46320, AT2G46360, AT2G46520, AT2G46535, AT2G46550, AT2G46572, AT2G46620, AT2G46640, AT2G46662, AT2G46780, AT2G46910, AT2G46915, AT2G46930, AT2G47020, AT2G47050, AT2G47150, AT2G47320,
AT2G47350, AT2G47360, AT2G47410, AT2G47485, AT2G47500, AT2G47530, AT2G47560, AT2G47640, AT2G47660, AT2G47670, AT2G47740, AT2G47830, AT2G47870, AT2G48030, AT2G48060, AT2G48075, AT2G48100, AT2G48130, AT2G48160, AT3G01085, AT3G01142, AT3G01185, AT3G01300, AT3G01310, AT3G01322,
AT3G01325, AT3G01360, AT3G01380, AT3G01410, AT3G01472, AT3G01490, AT3G01513, AT3G01590, AT3G01690, AT3G01760, AT3G01880, AT3G01950, AT3G01980, AT3G02010, AT3G02060, AT3G02065, AT3G02070, AT3G02120, AT3G02160, AT3G02250, AT3G02280, AT3G02290, AT3G02300, AT3G02315, AT3G02330,
AT3G02360, AT3G02420, AT3G02430, AT3G02530, AT3G02555, AT3G02560, AT3G02610, AT3G02750, AT3G02810, AT3G02820, AT3G02832, AT3G02880, AT3G02890, AT3G02930, AT3G03060, AT3G03130, AT3G03180, AT3G03272, AT3G03400, AT3G03440, AT3G03570, AT3G03590, AT3G03620, AT3G03670, AT3G03700,
AT3G03773, AT3G03776, AT3G04000, AT3G04010, AT3G04020, AT3G04140, AT3G04220, AT3G04250, AT3G04390, AT3G04470, AT3G04480, AT3G04500, AT3G04540, AT3G04640, AT3G04700, AT3G04715, AT3G04717, AT3G04780, AT3G04840, AT3G04850, AT3G04960, AT3G04970, AT3G04980, AT3G04997, AT3G05000,
AT3G05050, AT3G05070, AT3G05080, AT3G05152, AT3G05155, AT3G05160, AT3G05165, AT3G05220, AT3G05270, AT3G05280, AT3G05390, AT3G05425, AT3G05460, AT3G05470, AT3G05610, AT3G05640, AT3G05685, AT3G05700, AT3G05770, AT3G05810, AT3G05830, AT3G05835, AT3G05858, AT3G05950, AT3G05975,
AT3G05980, AT3G05990, AT3G06000, AT3G06070, AT3G06130, AT3G06170, AT3G06270, AT3G06280, AT3G06335, AT3G06390, AT3G06440, AT3G06470, AT3G06590, AT3G06600, AT3G06610, AT3G06620, AT3G06630, AT3G06665, AT3G06670, AT3G06750, AT3G06760, AT3G06778, AT3G06880, AT3G06920, AT3G06962,
AT3G06980, AT3G07010, AT3G07030, AT3G07090, AT3G07190, AT3G07210, AT3G07270, AT3G07280, AT3G07350, AT3G07500, AT3G07570, AT3G07620, AT3G07640, AT3G07660, AT3G07700, AT3G07720, AT3G07730, AT3G07760, AT3G07830, AT3G07860, AT3G07910, AT3G07920, AT3G08030, AT3G08490, AT3G08630,
AT3G08640, AT3G08670, AT3G08790, AT3G08820, AT3G08885, AT3G08890, AT3G08980, AT3G09010, AT3G09032, AT3G09035, AT3G09040, AT3G09160, AT3G09310, AT3G09320, AT3G09360, AT3G09375, AT3G09380, AT3G09405, AT3G09410, AT3G09450, AT3G09550, AT3G09570, AT3G09700, AT3G09830, AT3G09850,
AT3G09975, AT3G09980, AT3G09990, AT3G10015, AT3G10035, AT3G10040, AT3G10080, AT3G10116, AT3G10120, AT3G10180, AT3G10250, AT3G10290, AT3G10320, AT3G10350, AT3G10415, AT3G10526, AT3G10590, AT3G10820, AT3G10840, AT3G10845, AT3G10880, AT3G10910, AT3G10912, AT3G10915, AT3G10930,
AT3G10970, AT3G10986, AT3G11100, AT3G11130, AT3G11210, AT3G11285, AT3G11300, AT3G11310, AT3G11320, AT3G11325, AT3G11385, AT3G11405, AT3G11415, AT3G11420, AT3G11490, AT3G11560, AT3G11580, AT3G11590, AT3G11600, AT3G11680, AT3G11690, AT3G11780, AT3G11800, AT3G11830, AT3G11880,
AT3G11930, AT3G11964, AT3G12020, AT3G12050, AT3G12130, AT3G12170, AT3G12260, AT3G12320, AT3G12340, AT3G12390, AT3G12410, AT3G12470, AT3G12510, AT3G12650, AT3G12685, AT3G12760, AT3G12830, AT3G12835, AT3G12850, AT3G12910, AT3G12915, AT3G12940, AT3G12965, AT3G12970, AT3G12981,
AT3G13000, AT3G13020, AT3G13070, AT3G13140, AT3G13160, AT3G13210, AT3G13225, AT3G13226, AT3G13227, AT3G13280, AT3G13310, AT3G13335, AT3G13340, AT3G13350, AT3G13430, AT3G13437, AT3G13510, AT3G13590, AT3G13594, AT3G13600, AT3G13630, AT3G13660, AT3G13670, AT3G13674, AT3G13677,
AT3G13740, AT3G13840, AT3G13930, AT3G13950, AT3G13980, AT3G14120, AT3G14172, AT3G14205, AT3G14240, AT3G14260, AT3G14320, AT3G14380, AT3G14395, AT3G14410, AT3G14470, AT3G14475, AT3G14490, AT3G14560, AT3G14580, AT3G14600, AT3G14710, AT3G14730, AT3G14870, AT3G14890, AT3G14960,
AT3G15010, AT3G15040, AT3G15070, AT3G15080, AT3G15110, AT3G15160, AT3G15180, AT3G15220, AT3G15240, AT3G15250, AT3G15290, AT3G15300, AT3G15350, AT3G15351, AT3G15356, AT3G15410, AT3G15536, AT3G15600, AT3G15604, AT3G15630, AT3G15690, AT3G15700, AT3G15710, AT3G15720, AT3G15760,
AT3G15770, AT3G15900, AT3G15935, AT3G15940, AT3G15960, AT3G15970, AT3G15980, AT3G16160, AT3G16175, AT3G16180, AT3G16190, AT3G16210, AT3G16280, AT3G16330, AT3G16530, AT3G16552, AT3G16600, AT3G16712, AT3G16740, AT3G16760, AT3G16800, AT3G16850, AT3G16880, AT3G16900, AT3G16940,
AT3G16960, AT3G17050, AT3G17070, AT3G17090, AT3G17120, AT3G17130, AT3G17190, AT3G17200, AT3G17230, AT3G17250, AT3G17260, AT3G17365, AT3G17370, AT3G17410, AT3G17500, AT3G17570, AT3G17580, AT3G17620, AT3G17750, AT3G17800, AT3G17850, AT3G17890, AT3G18050, AT3G18150, AT3G18250,
AT3G18282, AT3G18530, AT3G18560, AT3G18670, AT3G18773, AT3G18777, AT3G18790, AT3G18840, AT3G18900, AT3G18940, AT3G18952, AT3G19035, AT3G19080, AT3G19100, AT3G19184, AT3G19200, AT3G19230, AT3G19310, AT3G19330, AT3G19340, AT3G19370, AT3G19410, AT3G19460, AT3G19500, AT3G19515,
AT3G19663, AT3G19790, AT3G19800, AT3G19810, AT3G19880, AT3G19895, AT3G19910, AT3G19950, AT3G19970, AT3G19990, AT3G20015, AT3G20030, AT3G20390, AT3G20541, AT3G20555, AT3G20557, AT3G20640, AT3G20650, AT3G20655, AT3G20680, AT3G20690, AT3G20705, AT3G20720, AT3G20760, AT3G20890,
AT3G21020, AT3G21040, AT3G21080, AT3G21100, AT3G21215, AT3G21320, AT3G21330, AT3G21340, AT3G21380, AT3G21480, AT3G21481, AT3G21670, AT3G21680, AT3G21690, AT3G21755, AT3G21900, AT3G21937, AT3G21980, AT3G22000, AT3G22022, AT3G22040, AT3G22057, AT3G22070, AT3G22080, AT3G22100,
AT3G22104, AT3G22142, AT3G22160, AT3G22180, AT3G22183, AT3G22250, AT3G22270, AT3G22275, AT3G22290, AT3G22345, AT3G22415, AT3G22430, AT3G22436, AT3G22450, AT3G22470, AT3G22540, AT3G22550, AT3G22570, AT3G22750, AT3G22800, AT3G22810, AT3G22910, AT3G22961, AT3G22968, AT3G22970,
AT3G23080, AT3G23109, AT3G23160, AT3G23245, AT3G23255, AT3G23270, AT3G23300, AT3G23310, AT3G23370, AT3G23460, AT3G23570, AT3G23620, AT3G23645, AT3G23660, AT3G23700, AT3G23770, AT3G23860, AT3G23880, AT3G23900, AT3G23930, AT3G23960, AT3G24030, AT3G24040, AT3G24060, AT3G24150,
AT3G24180, AT3G24190, AT3G24240, AT3G24260, AT3G24360, AT3G24460, AT3G24465, AT3G24480, AT3G24506, AT3G24518, AT3G24600, AT3G24640, AT3G24670, AT3G24740, AT3G24840, AT3G24850, AT3G25014, AT3G25030, AT3G25080, AT3G25150, AT3G25160, AT3G25200, AT3G25225, AT3G25233, AT3G25240,
AT3G25270, AT3G25290, AT3G25400, AT3G25577, AT3G25630, AT3G25660, AT3G25720, AT3G25725, AT3G25750, AT3G25790, AT3G25795, AT3G25810, AT3G25855, AT3G25870, AT3G25910, AT3G25960, AT3G26040, AT3G26085, AT3G26100, AT3G26140, AT3G26235, AT3G26250, AT3G26380, AT3G26440, AT3G26490,
AT3G26540, AT3G26580, AT3G26590, AT3G26605, AT3G26612, AT3G26630, AT3G26700, AT3G26720, AT3G26730, AT3G26747, AT3G26770, AT3G26775, AT3G26782, AT3G26850, AT3G26855, AT3G26934, AT3G26935, AT3G26950, AT3G26960, AT3G26990, AT3G27025, AT3G27100, AT3G27200, AT3G27210, AT3G27220,
AT3G27230, AT3G27250, AT3G27270, AT3G27283, AT3G27340, AT3G27390, AT3G27400, AT3G27410, AT3G27480, AT3G27500, AT3G27520, AT3G27540, AT3G27550, AT3G27570, AT3G27590, AT3G27630, AT3G27640, AT3G27800, AT3G27809, AT3G27884, AT3G27910, AT3G27965, AT3G28010, AT3G28040, AT3G28153,
AT3G28155, AT3G28170, AT3G28220, AT3G28260, AT3G28295, AT3G28330, AT3G28420, AT3G28430, AT3G28440, AT3G28480, AT3G28540, AT3G28550, AT3G28620, AT3G28630, AT3G28680, AT3G28720, AT3G28830, AT3G28915, AT3G28923, AT3G28960, AT3G28990, AT3G29000, AT3G29037, AT3G29070, AT3G29075,
AT3G29110, AT3G29120, AT3G29152, AT3G29170, AT3G29180, AT3G29187, AT3G29252, AT3G29255, AT3G29260, AT3G29310, AT3G29340, AT3G29431, AT3G29577, AT3G29620, AT3G29630, AT3G29634, AT3G29690, AT3G29725, AT3G29755, AT3G29767, AT3G29771, AT3G29772, AT3G29777, AT3G29781, AT3G29792,
AT3G29797, AT3G29805, AT3G29820, AT3G29830, AT3G30110, AT3G30122, AT3G30160, AT3G30170, AT3G30187, AT3G30212, AT3G30214, AT3G30230, AT3G30280, AT3G30310, AT3G30335, AT3G30345, AT3G30370, AT3G30380, AT3G30405, AT3G30456, AT3G30510, AT3G30570, AT3G30685, AT3G30705, AT3G30708,
AT3G30715, AT3G30722, AT3G30727, AT3G30733, AT3G30750, AT3G30755, AT3G30770, AT3G30834, AT3G30841, AT3G30847, AT3G30867, AT3G30885, AT3G31300, AT3G31402, AT3G31422, AT3G31940, AT3G31960, AT3G32040, AT3G32047, AT3G32050, AT3G32135, AT3G32240, AT3G32340, AT3G32360, AT3G32387,
AT3G32455, AT3G32475, AT3G32896, AT3G32930, AT3G32975, AT3G33004, AT3G33058, AT3G33103, AT3G33131, AT3G33205, AT3G33215, AT3G33555, AT3G33565, AT3G41768, AT3G42047, AT3G42050, AT3G42060, AT3G42083, AT3G42148, AT3G42180, AT3G42190, AT3G42230, AT3G42240, AT3G42316, AT3G42353,
AT3G42466, AT3G42550, AT3G42653, AT3G42656, AT3G42660, AT3G42714, AT3G42725, AT3G42770, AT3G42791, AT3G42792, AT3G42794, AT3G42796, AT3G42798, AT3G42837, AT3G42850, AT3G42900, AT3G42950, AT3G43060, AT3G43123, AT3G43126, AT3G43180, AT3G43200, AT3G43220, AT3G43402, AT3G43410,
AT3G43522, AT3G43528, AT3G43540, AT3G43546, AT3G43572, AT3G43573, AT3G43575, AT3G43610, AT3G43620, AT3G43623, AT3G43652, AT3G43723, AT3G43750, AT3G43826, AT3G43828, AT3G43840, AT3G43940, AT3G43950, AT3G44000, AT3G44005, AT3G44093, AT3G44096, AT3G44100, AT3G44115, AT3G44160,
AT3G44190, AT3G44205, AT3G44215, AT3G44245, AT3G44262, AT3G44326, AT3G44330, AT3G44370, AT3G44390, AT3G44440, AT3G44450, AT3G44590, AT3G44605, AT3G44610, AT3G44630, AT3G44700, AT3G44710, AT3G44718, AT3G44790, AT3G44800, AT3G44805, AT3G44810, AT3G44820, AT3G44830, AT3G44850,
AT3G45120, AT3G45160, AT3G45180, AT3G45190, AT3G45200, AT3G45210, AT3G45220, AT3G45230, AT3G45242, AT3G45245, AT3G45250, AT3G45252, AT3G45253, AT3G45285, AT3G45443, AT3G45460, AT3G45530, AT3G45550, AT3G45555, AT3G45560, AT3G45570, AT3G45620, AT3G45660, AT3G45680, AT3G45690,
AT3G45700, AT3G45710, AT3G45720, AT3G45740, AT3G45755, AT3G45770, AT3G45840, AT3G45851, AT3G45880, AT3G45935, AT3G46050, AT3G46086, AT3G46110, AT3G46160, AT3G46240, AT3G46260, AT3G46270, AT3G46280, AT3G46300, AT3G46310, AT3G46340, AT3G46345, AT3G46350, AT3G46360, AT3G46400,
AT3G46482, AT3G46490, AT3G46600, AT3G46630, AT3G46800, AT3G46850, AT3G46860, AT3G46875, AT3G46901, AT3G46911, AT3G46950, AT3G46960, AT3G47021, AT3G47070, AT3G47100, AT3G47200, AT3G47240, AT3G47342, AT3G47400, AT3G47480, AT3G47550, AT3G47590, AT3G47610, AT3G47850, AT3G48060,
AT3G48070, AT3G48120, AT3G48140, AT3G48180, AT3G48195, AT3G48230, AT3G48390, AT3G48425, AT3G48450, AT3G48460, AT3G48480, AT3G48510, AT3G48570, AT3G48640, AT3G48650, AT3G48675, AT3G48760, AT3G48770, AT3G48840, AT3G48860, AT3G48900, AT3G48940, AT3G48950, AT3G48970, AT3G48980,
AT3G49050, AT3G49055, AT3G49060, AT3G49140, AT3G49160, AT3G49162, AT3G49200, AT3G49210, AT3G49220, AT3G49230, AT3G49305, AT3G49307, AT3G49310, AT3G49350, AT3G49440, AT3G49450, AT3G49560, AT3G49601, AT3G49650, AT3G49668, AT3G49720, AT3G49820, AT3G49900, AT3G49910, AT3G49930,
AT3G49950, AT3G50030, AT3G50040, AT3G50120, AT3G50123, AT3G50150, AT3G50230, AT3G50280, AT3G50290, AT3G50320, AT3G50337, AT3G50340, AT3G50350, AT3G50390, AT3G50400, AT3G50430, AT3G50570, AT3G50590, AT3G50610, AT3G50620, AT3G50625, AT3G50650, AT3G50665, AT3G50685, AT3G50690,
AT3G50764, AT3G50800, AT3G50810, AT3G50910, AT3G50940, AT3G51057, AT3G51090, AT3G51120, AT3G51190, AT3G51238, AT3G51325, AT3G51350, AT3G51370, AT3G51400, AT3G51570, AT3G51620, AT3G51636, AT3G51660, AT3G51670, AT3G51710, AT3G51720, AT3G51750, AT3G51950, AT3G51980, AT3G52055,
AT3G52070, AT3G52072, AT3G52100, AT3G52105, AT3G52170, AT3G52210, AT3G52230, AT3G52250, AT3G52260, AT3G52360, AT3G52440, AT3G52470, AT3G52490, AT3G52530, AT3G52535, AT3G52550, AT3G52605, AT3G52630, AT3G52640, AT3G52660, AT3G52870, AT3G52900, AT3G52920, AT3G52960, AT3G52980,
AT3G52990, AT3G53080, AT3G53190, AT3G53220, AT3G53235, AT3G53294, AT3G53370, AT3G53380, AT3G53430, AT3G53550, AT3G53560, AT3G53611, AT3G53630, AT3G53640, AT3G53680, AT3G53840, AT3G53870, AT3G53930, AT3G53960, AT3G53990, AT3G54100, AT3G54190, AT3G54200, AT3G54250, AT3G54290,
AT3G54360, AT3G54363, AT3G54400, AT3G54440, AT3G54450, AT3G54680, AT3G54740, AT3G54750, AT3G54800, AT3G54804, AT3G54880, AT3G54910, AT3G54940, AT3G54970, AT3G54980, AT3G55060, AT3G55180, AT3G55390, AT3G55470, AT3G55520, AT3G55550, AT3G55590, AT3G55640, AT3G55672, AT3G55677,
AT3G55700, AT3G55710, AT3G55720, AT3G55750, AT3G55790, AT3G55870, AT3G55890, AT3G55900, AT3G55940, AT3G56130, AT3G56210, AT3G56275, AT3G56320, AT3G56350, AT3G56360, AT3G56410, AT3G56590, AT3G56720, AT3G56740, AT3G56750, AT3G56820, AT3G56840, AT3G57110, AT3G57120, AT3G57200,
AT3G57250, AT3G57320, AT3G57340, AT3G57400, AT3G57450, AT3G57460, AT3G57470, AT3G57490, AT3G57500, AT3G57540, AT3G57580, AT3G57586, AT3G57590, AT3G57620, AT3G57680, AT3G57785, AT3G57790, AT3G57800, AT3G57880, AT3G57890, AT3G57900, AT3G57940, AT3G57950, AT3G57958, AT3G58060,
AT3G58130, AT3G58140, AT3G58180, AT3G58200, AT3G58260, AT3G58330, AT3G58410, AT3G58440, AT3G58570, AT3G58580, AT3G58660, AT3G58730, AT3G58795, AT3G58950, AT3G58975, AT3G59000, AT3G59020, AT3G59080, AT3G59180, AT3G59200, AT3G59230, AT3G59270, AT3G59310, AT3G59415, AT3G59450,
AT3G59460, AT3G59480, AT3G59510, AT3G59620, AT3G59630, AT3G59650, AT3G59670, AT3G59730, AT3G59840, AT3G59850, AT3G59890, AT3G59940, AT3G60050, AT3G60110, AT3G60210, AT3G60238, AT3G60245, AT3G60260, AT3G60290, AT3G60310, AT3G60340, AT3G60370, AT3G60410, AT3G60450, AT3G60540,
AT3G60560, AT3G60580, AT3G60680, AT3G60700, AT3G60710, AT3G60730, AT3G60780, AT3G60910, AT3G60920, AT3G60940, AT3G60961, AT3G61113, AT3G61198, AT3G61200, AT3G61270, AT3G61300, AT3G61320, AT3G61340, AT3G61390, AT3G61410, AT3G61490, AT3G61678, AT3G61680, AT3G61690, AT3G61700,
AT3G61721, AT3G61723, AT3G61790, AT3G61825, AT3G61870, AT3G61900, AT3G61960, AT3G62040, AT3G62050, AT3G62080, AT3G62120, AT3G62140, AT3G62190, AT3G62260, AT3G62270, AT3G62310, AT3G62336, AT3G62350, AT3G62360, AT3G62380, AT3G62430, AT3G62560, AT3G62640, AT3G62650, AT3G62710,
AT3G62850, AT3G62860, AT3G62900, AT3G62960, AT3G62988, AT3G63040, AT3G63210, AT3G63240, AT3G63320, AT3G63340, AT3G63460, AT3G63480, AT4G00005, AT4G00124, AT4G00160, AT4G00165, AT4G00250, AT4G00300, AT4G00320, AT4G00342, AT4G00390, AT4G00585, AT4G00695, AT4G00700, AT4G00750,
AT4G00753, AT4G00755, AT4G00810, AT4G00910, AT4G00940, AT4G00990, AT4G01023, AT4G01150, AT4G01230, AT4G01280, AT4G01290, AT4G01330, AT4G01335, AT4G01350, AT4G01355, AT4G01400, AT4G01410, AT4G01530, AT4G01570, AT4G01575, AT4G01610, AT4G01670, AT4G01671, AT4G01730, AT4G01760,
AT4G01790, AT4G01860, AT4G01870, AT4G01880, AT4G01890, AT4G01925, AT4G01960, AT4G02005, AT4G02010, AT4G02030, AT4G02120, AT4G02170, AT4G02220, AT4G02300, AT4G02420, AT4G02450, AT4G02465, AT4G02485, AT4G02487, AT4G02580, AT4G02650, AT4G02655, AT4G02660, AT4G02740, AT4G02760,
AT4G02830, AT4G02940, AT4G03090, AT4G03113, AT4G03115, AT4G03140, AT4G03180, AT4G03230, AT4G03260, AT4G03380, AT4G03410, AT4G03420, AT4G03470, AT4G03540, AT4G03566, AT4G03590, AT4G03610, AT4G03660, AT4G03695, AT4G03720, AT4G03723, AT4G03732, AT4G03740, AT4G03820, AT4G03827,
AT4G03876, AT4G03920, AT4G04077, AT4G04100, AT4G04145, AT4G04150, AT4G04190, AT4G04392, AT4G04460, AT4G04495, AT4G04520, AT4G04580, AT4G04590, AT4G04600, AT4G04601, AT4G04632, AT4G04650, AT4G04730, AT4G04745, AT4G04790, AT4G04925, AT4G04940, AT4G04972, AT4G05030, AT4G05071,
AT4G05091, AT4G05095, AT4G05160, AT4G05170, AT4G05460, AT4G05475, AT4G05490, AT4G05505, AT4G05575, AT4G05581, AT4G05585, AT4G05590, AT4G05593, AT4G05631, AT4G06477, AT4G06480, AT4G06525, AT4G06533, AT4G06598, AT4G06599, AT4G06611, AT4G06613, AT4G06614, AT4G06632, AT4G06639,
AT4G06644, AT4G06646, AT4G06648, AT4G06650, AT4G06668, AT4G06676, AT4G06744, AT4G06750, AT4G07324, AT4G07408, AT4G07496, AT4G07510, AT4G07580, AT4G07583, AT4G07770, AT4G07812, AT4G07917, AT4G07934, AT4G07935, AT4G07940, AT4G07942, AT4G07945, AT4G07990, AT4G08025, AT4G08032,
AT4G08033, AT4G08039, AT4G08071, AT4G08115, AT4G08134, AT4G08160, AT4G08170, AT4G08210, AT4G08220, AT4G08230, AT4G08275, AT4G08280, AT4G08330, AT4G08345, AT4G08351, AT4G08360, AT4G08395, AT4G08510, AT4G08550, AT4G08570, AT4G08580, AT4G08630, AT4G08650, AT4G08695, AT4G08790,
AT4G08800, AT4G08850, AT4G08860, AT4G08876, AT4G08895, AT4G08945, AT4G08953, AT4G08960, AT4G08967, AT4G09070, AT4G09110, AT4G09130, AT4G09190, AT4G09290, AT4G09300, AT4G09360, AT4G09430, AT4G09432, AT4G09440, AT4G09450, AT4G09462, AT4G09520, AT4G09530, AT4G09560, AT4G09630,
AT4G09644, AT4G09750, AT4G09760, AT4G09810, AT4G09830, AT4G09840, AT4G09860, AT4G09870, AT4G09920, AT4G09965, AT4G09970, AT4G10030, AT4G10050, AT4G10070, AT4G10080, AT4G10150, AT4G10320, AT4G10360, AT4G10370, AT4G10430, AT4G10480, AT4G10500, AT4G10507, AT4G10530, AT4G10550,
AT4G10580, AT4G10603, AT4G10613, AT4G10655, AT4G10695, AT4G10700, AT4G10730, AT4G10790, AT4G10930, AT4G11030, AT4G11040, AT4G11160, AT4G11170, AT4G11177, AT4G11180, AT4G11211, AT4G11270, AT4G11290, AT4G11300, AT4G11340, AT4G11355, AT4G11375, AT4G11393, AT4G11405, AT4G11500,
AT4G11642, AT4G11670, AT4G11730, AT4G11800, AT4G11860, AT4G11900, AT4G11911, AT4G11945, AT4G11950, AT4G11970, AT4G11985, AT4G12000, AT4G12010, AT4G12060, AT4G12090, AT4G12115, AT4G12130, AT4G12160, AT4G12170, AT4G12290, AT4G12410, AT4G12432, AT4G12450, AT4G12490, AT4G12500

Transcription factor: MYB57 (AT3G01530)
